# ICX5608890

Organism: Homo sapiens
Source: Probes & Drugs

Targets (15):
- ADRA1A (adrenoceptor alpha 1A): biochemical pActivity 4.95
- ADRA1B (adrenoceptor alpha 1B): biochemical pActivity 4.95
- ADRA1D (adrenoceptor alpha 1D): biochemical pActivity 4.95
- ADRA2A (adrenoceptor alpha 2A): biochemical pActivity 5.25
- ADRA2B (adrenoceptor alpha 2B): biochemical pActivity 5.25
- ADRA2C (adrenoceptor alpha 2C): biochemical pActivity 5.25
- ADRB1 (adrenoceptor beta 1): biochemical pActivity 4.34
- ADRB2 (adrenoceptor beta 2): biochemical pActivity 4.34
- ADRB3 (adrenoceptor beta 3): biochemical pActivity 4.34
- DRD1 (dopamine receptor D1): biochemical pActivity 4.49
- DRD2 (dopamine receptor D2): biochemical pActivity 4.97
- HTR1A (5-hydroxytryptamine receptor 1A): biochemical pActivity 5.03
- HTR1D (5-hydroxytryptamine receptor 1D): biochemical pActivity 5.0
- HTR2A (5-hydroxytryptamine receptor 2A): biochemical pActivity 5.1
- HTR2C (5-hydroxytryptamine receptor 2C): biochemical pActivity 5.26
